# single-stranded telomeric DNA binding

Organism: Saccharomyces cerevisiae S288C
Source: Gene Ontology annotations
Aspect: molecular function
Evidence codes: IBA biological aspect of ancestor; IDA direct assay; IEA electronic annotation; IMP mutant phenotype; NAS non-traceable author statement

Binding to single-stranded telomere-associated DNA.

Genes annotated directly (11):
- CDC13 (telomere-binding protein CDC13): enables, IDA PMID:17166094; IMP PMID:17166094; IDA PMID:8824190; IDA PMID:8943008; 1 more
- GBP2 (single-stranded telomeric DNA-binding/mRNA-binding protein): enables, IDA PMID:7777547; IMP PMID:7777547; IDA PMID:7800479
- IMP4 (snoRNA-binding rRNA-processing protein IMP4): enables, IDA PMID:17803460
- MRE11 (MRX complex nuclease subunit): enables, IDA PMID:17698079
- NSR1 (Nsr1p): enables, IDA PMID:7800479
- RAD50 (MRX complex DNA-binding subunit): enables, IDA PMID:17698079; IBA
- RFA1 (replication factor A subunit protein RFA1): enables, IBA
- STN1 (Stn1p): enables, IDA PMID:17293872
- SUA5 (threonylcarbamoyladenylate synthase): enables, IDA PMID:19369944
- TEN1 (Ten1p): enables, IDA PMID:17293872
- XRS2 (Xrs2p): enables, IDA PMID:17698079

Complexes and other annotated entities (1):
- CST complex: enables, IDA PMID:38613387; NAS PMID:8943008

Identifier: GO:0043047
Synonyms: telomeric ssDNA binding
Parent terms: is a telomeric repeat DNA binding; is a sequence-specific single stranded DNA binding
Child terms with annotated genes: G-rich strand telomeric DNA binding (1)
